GO term: inositol phosphate phosphatase activity
Species: Aspergillus nidulans FGSC A4
Database: Gene Ontology annotations
Description: Catalysis of the reaction: inositol phosphate(n) + H2O = inositol phosphate(n-1) + phosphate. This reaction is the removal of a phosphate group from an inositol phosphate.
Identifier: GO:0052745
Parent terms: is a phosphatase activity
Child terms with annotated genes: inositol hexakisphosphate phosphatase activity (4); inositol bisphosphate phosphatase activity (1); inositol trisphosphate phosphatase activity (1); inositol tetrakisphosphate phosphatase activity (1); inositol pentakisphosphate phosphatase activity (1); inositol monophosphate phosphatase activity (1)
Aspect: molecular function
Evidence codes: IEA electronic annotation

Genes annotated directly (1):
- ANIA_06251 (polyphosphatase DDP1): enables, IEA

Further genes annotated to more specific terms (6):
- ANIA_04140 (uncharacterized protein)
- qutG
- ANIA_11111 (histidine phosphatase family protein)
- phyA
- ANIA_08288 (SacI domain and endonuclease/exonuclease/phosphatase family protein)
- ANIA_00564 (putative histidine acid phosphatase)
